PMC8972054-MSB-18-e10682-s016.xlsx-Dataset EV3-CDK11A CDK11A
Homo sapiens, Enrichr library Rummagene kinases

Study: PMC8972054
Set type: gene sets mined from supplementary tables of open-access papers
Resource: https://rummagene.com/

Genes (161):
BBS1 SLC27A5 RABIF MRI1 LAMTOR3 TAF2 UNC119 SYT5 BRIP1 GET4 SUPT16H MIF4GD CARD9 PPP1R37 PRKACA CHRNB1 GPN2 SCRIB NECAB3 GOLGA1 PABPC1L WSB2 DEF6 PHTF1 GNB3
MTSS2 MEMO1 ATN1 SFXN5 ROGDI DENND4B ZNF8 ZNF410 TSFM NOP2 RAB5B AKAP8 CISD3 IL10RB ENO2 LLGL2 AMDHD2 DHRS4 SPAG7 UCKL1 ECI1 WDR90 DMPK TOMM40 ORAI3
XRN1 FLOT2 USP19 DHRS4L2 CTNNAL1 OGG1 CYBA DIAPH1 SUOX MTG2 SIPA1 SRRT PACS1 GALE PRICKLE3 PLPPR2 HDAC10 THOC5 PMF1-BGLAP OSBPL7 MYO1C VCPKMT PNPLA6 MBD1 PCYT2
CALML4 PHF1 PMVK ARFGAP2 LPAR5 PIP4K2B HMCES MAN2C1 FCHSD1 INPP5K DONSON DHRS4L1 SIRT7 CCDC138 SCAMP3 SLC9B2 TRAF7 VARS2 SLC44A4 RAVER1 CRYGS CUL9 TM2D3 CRELD1 RPS6KA4
MAD1L1 CUL7 ZNF35 ULK3 CD320 EFNA4 EPN1 TUT1 LTBP4 NXF1 TOPORS PPP3CB MAP4K2 TRIM14 THAP3 PTK7 GMIP RGL2 SLC35H1 CTSK ECM1 TMEM120A UNC13D ABCA7 FAM50A
SIGIRR TRIP6 CFAP251 PTH2R TNNI3 ANKRD39 GDI1 STX5 TRAF4 MLH3 MTF1 ABCB6 TUBGCP6 INTS15 CYB561D1 TAGLN MXRA7 IRF9 NOL7 NDST2 IRAK1 TRIM65 JMJD7 CCNDBP1 POLD1
SIDT2 RRM1 PHLDB3 HYAL3 PMF1 USF2 ARHGAP45 MAP2K7 HNRNPUL1 IPO4 MAPK12
